# LEO1

Organism: Homo sapiens
Source: miEAA, NPInter mature

microRNAs (26):
hsa-miR-1183, hsa-miR-1279, hsa-miR-138-2-3p, hsa-miR-154-3p, hsa-miR-205-3p, hsa-miR-299-3p, hsa-miR-3144-3p, hsa-miR-3145-3p, hsa-miR-3163, hsa-miR-335-3p, hsa-miR-338-3p, hsa-miR-33a-3p, hsa-miR-340-3p, hsa-miR-409-3p, hsa-miR-410-3p, hsa-miR-4307, hsa-miR-448, hsa-miR-485-3p, hsa-miR-486-3p, hsa-miR-487a-3p, hsa-miR-493-3p, hsa-miR-548a-3p, hsa-miR-548f-3p, hsa-miR-548g-3p, hsa-miR-943,
hsa-miR-96-3p
